ATMIN (ATM interactor)
Homo sapiens, ChEA3 tissue library, osteoblast

Content: genes co-expressed with the factor in samples of this tissue

Co-expressed genes (300):
USP34 TRAPPC8 PYGO1 SETX MED13 ZBTB41 ATG2B ZYG11B HECTD1 TDRD3 FRS2 ARHGAP12 SLC30A7 USP9X ZZZ3 KLF12 MIB1 RESF1 ZNF638 ANKIB1 DMXL1 ZMYM4 SNX13 TENT2 RLIM
SHPRH ZNF148 BLTP1 TRPM7 CFAP97 STXBP5 BRWD1 SNX30 FAM151B ERCC6L2 SKIC3 RB1CC1 TAOK1 UBR5 WDR7 BRD10 TULP4 MGA SMG1 OSBPL8 TRIM33 NUFIP2 UBE4A GPATCH2 CSNK1G3
TTC3 INO80D ECPAS ZNF782 PHF20L1 USP24 ATAD2B DENND1B ATF2 NOTCH2 KMT2C ZFYVE9 ZNF417 RANBP2 PIK3C2A NFATC3 ACAP2 EPC2 ZNF800 ZNF252P PIKFYVE STRN ASH1L MKLN1 TMEM33
MIER1 CPLANE1 ZNF652 FBXO25 ZBED6 SPG11 UBR2 VCPIP1 NCOA2 N4BP2 DSE DENND4C SLFN5 ZC3H11A CDH11 MYO1E PDS5A BNIP2 BRAF MYO9A BIRC6 PALS2 DMXL2 FBXL4 TPP2
SBNO1 USP45 VPS13D ZXDB PTPN14 TMX2P1 CEP350 ELK4 RASAL2 GPC6 ZNF776 GXYLT2 PDP1 COP1 VPS13C DNAJC13 RIMKLBP2 BICC1 SEC31A PRDM5 ANKRD26 CHD9 CYP20A1 ARFGEF1 ATL3
CHIC1 JMY USF3 DDHD1 WASHC4 RNF169 CSDE1 HERC1 PDZD8 TOGARAM1 CEP85L ZNF644 ZSCAN31 HMBOX1 KIAA0825 TNKS HIPK3 RO60 RAP2A KIF27 RP11-113D6.10 PCM1 SPOPL ZNF570 AKAP9
TECRL SATB2 GDAP2 TRIM13 ZBTB20 HAPSTR1 TTN KDM5A LMBR1 LRRC58 ARHGEF12 NBAS XRN1 BACH1 CAMK2D VPS13B SLC39A9 ZNF623 LRBA ADGB PTPN4 ZNF407 LRRC37A16P ANGEL2 RPS6KC1
RICTOR RBM12B JMJD1C AC092881.1 ZNF81 RP11-484L7.2 ZNF708 RBMS3 DST DYNC2H1 ZNF780B KIDINS220 KANSL1L EBF1 CMTR2 MPDZ CCDC171 WDFY3 TOPORS EFR3A SPIN1 FER ZNF836 ARIH1 TTC34
ANKRD18EP NF1 BBS9 TET2 URI1 VWA8 ITSN2 DOP1A SRPK2 VPS8 VPS50 BNC2 RAB11FIP1P1 GCSAML ATM ZNF772 HECA DDX6 ZXDA LNX2 CCDC144CP DDI2 CUL5 LNPEP THADA
STXBP4 ICA1L MYCBP2 ZNF236 ZNF484 SLC4A7 ZBTB37 SBF2 PTAR1 CATSPERT USP38 MACF1 ANKRD12 CEP162 AC000367.1 DENND4A TBL1XR1 ZNF805 IFT88 CSNK1G1 SERINC5 ANKRD36 ALMS1 ZNF436 DYM
EPC1 MBNL1 ZNF624 TCP11L2 ARFGEF2 PTPN13 USP32 EEA1 ANKRD44 TBC1D12 IDE CSNK1A1 TNKS2 TASOR ZNF845 ALPK2 AC013264.1 UBE3A SMAD4 POFUT3 DENND2C RALGAPA1 PAN3 KCTD18 SOCS5
EML4 MON2 ZBTB43 LIFR RP11-274B21.1 EXOC4 MLH3 ZNF91 GAPVD1 ANKRD36C RAB3GAP2 SAYSD1 THUMPD1 ICE1 PIK3CA MBD5 MAP2K4 ZFYVE16 EFCAB6 ANKAR DSEL ZC2HC1A PLEKHM3 STAG1 KRIT1
